Transcription factor: NFX1 (nuclear transcription factor, X-box binding 1)
Species: Homo sapiens
Database: ChEA3 tissue library, endocrine glands
Content: genes co-expressed with the factor in samples of this tissue

Co-expressed genes (300):
TRAPPC12, THRAP3, VWDE, PFN4, HYDIN, ZNF514, RPGR, USP45, NRIP2, COP1, CECR2, CBR4, ZNF250, RNF25, THSD7B, LNX1, AKAP8, MORN1, NUP160, CSDE1, PHTF1, NIPBL, C6orf163, BIVM-ERCC5, AP3B1,
USP40, ZNF471, DOCK1, PCM1, AC080125.1, OXNAD1, NUBP1, SLC35D4, RP11-407P18.1, SAMM50, THRAP3P1, PGM2, ZNF607, ALG10B, CUBN, ALMS1P1, SIN3A, CHD7, RP11-2C24.9, CALHM5, RP11-380G5.3, RAB23, CCDC82, ZFP91-CNTF, KLHL12,
TXK, CHD6, MPP7, AC096949.1, SLC35E1P1, RBM34, OR1K1, DCHS2, CEP70, WDR33, RP11-169K17.2, MIOS, PNPO, RP11-432F4.2, SOX5, TTC41P, RRM2B, CIRSR, AGGF1P8, PSMD8P1, RP11-777B9.4, GLI1, FBXL5, MBD2, RP11-748L13.7,
AC133141.1, RP11-748L13.2, PTGER4P2, ZNF717, SP3P, PATJ, IPPKP1, RDH14, RP11-126O22.9, DQX1, U66059.29, RP1-56K13.6, POTEB, SPCS2P1, PRSS59P, RP11-813P10.2, PRR25, CBX1P1, CTD-2027I19.2, CA1, CCR12P, AC004980.8, POLI, RP11-8P13.1, SCAF11,
ANKAR, GABRB1, FAN1, PPIAP27, CTD-2515H24.1, RP11-368J22.2, RSBN1, MTND4P5, RP11-453D16.2, LIMCH1, UTRN, LRBA, DYNLT4, ZC3H14, OR52N4, ADH5P4, RHBDF1P1, NIFKP3, RPS20P5, TTC12, ADAM8, BTF3L4P4, TTLL10, MCTP2, CFL1P6,
RP11-83M16.1, TASOR, CTD-2528L19.3, DRD5, UBR2, FABP5P1, CTD-3107M8.1, OR5F1, TEDDM2P, CH17-8C20.5, IFT54, RP11-20I20.1, CBX1P3, KRTAP10-6, RP11-401N16.2, SAGE4P, MTND1P27, CIR1P1, PTCH1, RP4-654H19.2, RP11-167N24.3, MIX23P1, RP11-486O13.3, RP4-603I14.3, LLNLR-271C9.1,
RPL35AP32, RP11-203I2.2, OR7E104P, RP11-550C4.4, RP11-49G2.4, RP11-417J1.3, MTR, ZNF559-ZNF177, RP11-404P21.8, SNRPGP10, ACAP2, CHD4, HYDIN2, RNASE13, RPL37P1, RP4-725G10.3, HERC3, PABIR1, SLC22A25, MTND4P4, AC108448.2, RPS27AP2, ZNF426, SLC24A1, SPDYE19P,
LRRC37A3, RPL17P26, OSTCP1, ZNF235, RPSAP66, RPL12P15, USP31, TWIST2, PPP1R3F, RPL7AP3, RP11-365H23.1, AC008810.1, AL135745.1, AFDN, MLH3, DNAH7, PDE1A, SIK3, TMEM270, EIF4BP8, CELA2B, RPL17P25, ALDH6A1, AKAP13, MIB1,
RP1-140K8.2, TSGA10IP, ZC3H12C, ARX, GPR63, RPL37AP1, RPL36AP29, ZSCAN30, PABPC1P11, CANX, RALGAPB, HNRNPA1P65, GTF2IRD2B, CLK2, KDM1B, FUBP3, BOLA2P2, RPS18P6, TSSK6, IL3RA, RP11-342F17.2, CFAP46, CTB-31N19.4, CAST, ERCC6,
UBR1, PTPN13, MUCL1, PPFIBP2, MYO9A, RUBCN, ZMYM4, NUP210L, CCDC149, PGBD2, VPS8, RPS3AP43, DNAH6, RP11-172F4.2, ATP9B, RAP1A, SPTLC3, NCOR1, KDM4C, WDR19, SYCE2, TXNDC2, NR2C2, SYNE2, CDK12,
PMS1, THADA, DENND4C, UNC45B, CAVIN4, RP11-21G15.1, TRIM27, TENT2, MSH3, ZNF609, MYL12BP1, NTSR1, ARPC4-TTLL3, CFAP43, BBS9, FNBP1L, SETMAR, CNTN3, UFSP2, RNPC3, BOLA3P3, CCNB3, GS1-21A4.2, TRDMT1, BLK,
ZNF721, CPLANE1, SLC25A12, ZNF621, RAD23BP1, ARID1B, PPIAP23, PHC3, RP11-629F19.1, ZNF252P, LACTB2, HTRA4, NLRX1, U2SURP, AC004129.9, SASH1, SPG11, WASHC2FP, RALGAPA2, HECTD4, TOR1AIP1, PCF11, KDR, EBF3, RP11-578F21.6
